Cherubism
Homo sapiens, Enrichr library Rare Diseases GeneRIF ARCHS4 Predictions

Set type: genes associated with a disease
Resource: https://www.ncbi.nlm.nih.gov/gene/about-generif

Genes (200):
CMTR1, WNK1, PRRC2A, U2AF2, DNM2, SEC16A, SLC7A1, CNOT1, MAPKAPK2, APP, SKI, CCAR2, KDM2A, CHMP4B, NACC1, CIC, ARHGEF11, TMEM259, RAPGEF1, DIDO1, PHRF1, MAFG, STRN4, EP400, PBX2,
MAML1, HNRNPUL1, TRIP10, ISY1-RAB43, GAK, SMG5, BLTP2, STRN, DHX38, ZMIZ2, DYNC1H1, FBXL19, FAM168B, ERF, SREBF2, ILF3, ATXN2L, MYO9B, HNRNPU, KHSRP, NUMA1, RAD23B, ZNF592, ATXN1L, TRRAP,
HUWE1, CNOT3, ATXN7L3, HIRA, ANKRD52, DDX42, NFE2L1, CLASRP, ZSWIM8, BRD2, TCF20, TRIM28, HDLBP, KHNYN, LDB1, SUPT6H, FBRS, CDC42BPB, EIF4G1, PIP5K1A, B4GALT5, MPRIP, APH1A, BAG6, HTT,
CARM1, ARFGAP1, NOMO1, CSNK1G2, SRRM2, PTBP1, FUBP3, UBR4, LSS, ARHGEF2, CHD3, ARHGAP35, SYMPK, KDM5C, RP11-958N24.1, GCN1, DLST, TAOK2, PPP1R12C, DVL3, TTYH3, TRAF1, TAF15, NEURL4, UBP1,
SBNO2, PLEKHM2, FUS, CPSF7, LAMP1, UBTF, DOT1L, LMNB1, KDM3B, SFPQ, GNB1, WDR82, GLYR1, SMG7, TMEM63B, DAB2IP, EPOP, PRPF8, PFKFB3, SNRNP70, PPP6R1, IGF2R, TRIP12, SNRNP200, POLR2A,
HNRNPA3, SMARCD1, TJP2, SBF1, ZC3H7B, KIF1C, OGFR, ZDHHC5, PHF2, MTOR, LMNB2, SP1, VAV2, RAB35, CLUH, NOP9, GRAMD1A, ZNF664, USP12, POM121, HNRNPL, ATN1, MCM3AP, EHD1, DDB1,
TRAPPC10, MLLT6, SPTAN1, LSM14B, MINK1, BAZ2A, DDX17, INTS1, AKT1, SRCAP, GANAB, SF1, IPO7, UPF1, AP3D1, ACIN1, SCAF1, HNRNPUL2, ANAPC2, USP19, NFKB2, ZNF316, GPR107, GTF2I, ASXL1,
ZC3H12A, TNIP1, DCAF15, TNPO2, DENND5A, PRRC2B, AP2B1, INPPL1, GTF3C1, RCC2, PTPN23, EEF2, REXO1, LENG8, PRR12, RALGDS, KMT2B, SEPTIN9, ABCC1, MOGS, ATRN, NCOR2, GATAD2A, HCFC1, CHD4
